Organism: Homo sapiens
Source: ChEA3, Enrichr query co-occurrence library
Content: the 300 genes that most often appear with the factor in gene lists submitted for enrichment analysis

Co-occurring genes (299):
CXCL10 SERPINB8 EGR1 DDX60 IFIT2 IFIH1 IFI44 HERC6 SAMD9L GBP4 LPAR1 DMD IFIT1 IFIT3 NCOA3 RSAD2 ATF3 CADPS2 ITGB8 RIGI OAS2 VCAN DLEC1 FZD9 XAF1
PXDN PGAP1 STAT1 HOOK1 TRPS1 IFI44L PARP14 LGALS12 AURKB PMAIP1 IRF7 SP100 TLR3 SLFN5 DPYSL2 TENT5A PDE4B ATP10A MX1 EFNA2 FOS ROBO1 TNFSF10 METAP2 PPM1K
CMPK2 PTP4A3 CACNA1A TET2 HOOK2 JAK2 DDR2 ZNF711 ETV1 GBP2 ISG15 IFITM1 TRANK1 HDAC9 ARID5B MAP1B LRIG1 NFIB KLF4 BHLHE40 HHAT SEMA3A PNPT1 INHBA THBS1
LMO2 GBP1 USP18 HOOK3 NCOA7 SLC1A3 CDH19 SMARCA1 DUSP4 PCDHB16 PLSCR1 GLIS3 ZEB2 NFIA RFX3 HECTD2 RND3 SERPINE2 ICAM1 LCOR EPHA4 NR4A2 OASL SOX11 CHD6
RUNX1T1 BIRC3 RASGRP3 PSMB8 NPPC LRCH2 PCDH9 NIBAN1 ZFHX4 IL6 XRN1 PDE4D RTP4 PARP9 HMCN1 PTPRD FN1 PTGS2 PEG10 POPDC1 IFI35 TCF7L2 BNC2 WNK3 ZDBF2
SP110 SOX4 NBEA AKAP12 AHR GPC6 COLEC11 GEM RPS6KA6 TMEM47 PLK2 MX2 SLC7A11 ADM RBMS3 KLF6 RICTOR RGS2 TOX HERC5 OAS3 EPSTI1 STARD4 ST8SIA4 IKZF2
TNC FOXP2 KITLG WNT5A FOSB SYT1 ZFPM2 ROBO2 DTX3L ARHGAP42 GDF15 ABCA1 JUN STAT2 IRF1 EDN1 ARRDC3 IRF9 ADAMTS1 CD274 TNIK GBP3 PRDM1 TNFAIP3 ENC1
CELSR1 FBN2 SLIT2 SLC4A4 CREB5 CCND2 BST2 GPM6B RNF213 NR3C1 EPHA7 DUSP6 DUSP5 SULF1 CFH MEIS2 SERPING1 NR4A3 MEF2C GASK1B TTLL7 AFF2 EIF2AK2 DST UBE2L6
PLAG1 AMOT CCL2 GCH1 FILIP1L PBX1 ZNF462 PIK3R3 PSD3 NFAT5 BBX PSMB9 CYP1B1 TGFB2 NEXN CPA4 CDK6 THSD7A CHD9 CYRIA ID2 ZBTB20 SLC8A1 SOCS3 GCA
JAG1 NEGR1 TENM1 ALCAM AKT3 PLCB4 EBF1 LAMP3 IFI27 LIFR CADM1 DHX58 OAS1 KIF5C ARRDC4 ATRX BRWD3 SOX9 APOL6 WARS1 NRCAM GMPR EGR3 HAS2 LNPEP
DTNA IFI6 FANCA PLCL1 PCDH7 EDNRA NRG1 GUCY1A2 DYNC2H1 VAV3 ARHGAP20 HIVEP2 EPHA3 NRIP1 KLF12 IL15 AKR1B1 XK FOXC1 CDH6 SMIM29 FASN PCGF5 ANK2 HMOX1
FLRT2 TRIB2 SAMD4A ENPP2 EFNA5 CDH2 BAMBI SAMD9 ISG20 BACH2 TINAGL1 CTTNBP2 PRICKLE2 SLC16A2 FST KCNMA1 HEG1 LGALSL CD44 DOCK10 ARL5B PAPPA OSER1 HELZ2

Transcription factor: HDX (highly divergent homeobox)
